Factor: ZNF773 (zinc finger protein 773)
Species: Homo sapiens
Database: ChIP-Atlas target genes
Method: ChIP-seq peaks within 1 kb of the transcription start site, averaged over public experiments; at most 1,000 genes are listed

Genes ranked by mean peak score (1000):
NPAS4 XKR7 IQSEC3 CELSR3 HTR5A GLRA1 SCRT1 RAB37 L1CAM CPLX2 EPHA10 MTRNR2L2 CHGB SNAP25 MAPK8IP2 BARHL1 SST MTRNR2L8 LHFPL5 RANBP3 UNC80 DNAJC6 SCRT2 MMP24 GRM1
SLC12A5 VWC2L NTSR2 KCNK12 ANK1 HMGA1 CCDC92B PTPRS SLC39A3 HPCA OGDHL HDAC2 MARCHF4 STMN3 SLC7A6OS PRMT7 SEZ6 HEMK2 CHRNB2 CHRM4 HES3 PTPRN VGF NPPB SRRM3
TMEM181 CYB5R4 DNAJC11 CRH GCFC2 SCGN SEZ6L2 ASPHD1 EVI5 LEMD3 PDE1C KDM3A TPH2 PGBD5 SVOP GRIA2 AATF KLF11 PCNA CHGA PLEKHM3 FAM227B DTWD1 RBM28 RNF130
CDIP1 HS3ST2 IKZF3 AP3B2 ODC1 BICDL1 NRSN1 CPNE4 H4C12 SLC25A21 USP14 TRIM67 RFC1 GRM2 HES6 TUBGCP3 SLBP PDE4C SRSF6 GJA10 DTD2 CCDC88C PMS2 AIMP2 GPR6
STX16 EPM2A PIK3R3 GPR158 DIABLO SYNDIG1L TRIM44 ATIC ZFYVE27 ANKRD36C GPR78 EIF4A3 SCFD1 NOC3L ZNF783 RRP1B HSF2BP TMEM186 PMM2 ANKRD36 LCLAT1 VRK2 RNASEH1 NSFL1C FAAH
TMEM179 LACC1 CCDC122 HBQ1 SPTSSA CDK5RAP1 PET117 KAT14 WRNIP1 SAYSD1 MFF ARSG MRPL39 CDCA7 COPS6 INTS12 GSTCD PHF3 ZCCHC7 OPRM1 MRPL3 UTP11 MED23 CMTR2 TIGD1
NET1 EIF4E2 SRSF2 NME1-NME2 NME1 MFSD11 KATNA1 RMND5A PEX3 ADAT2 SCG3 MED31 C17orf100 MRPL44 PTDSS1 MTERF3 E2F6 THNSL1 SOD2 BCL7C CPQ AMER3 ABCA3 SCAMP5 HDAC4
STK25 SPOP ARL6IP1 XKR9 LACTB2 ACTL6B HEATR5A POLE4 TBC1D15 SLC35A3 GTF3A AKAIN1 PMVK BSN KCNH6 GRIN1 USPL1 RBL1 NRL HMGB1 GOPC SNRPB NBPF1 ITPRID2 MNAT1
DNA2 CPNE9 ATP6V1B2 NANP H4C3 WDR36 SLC7A5 PGRMC2 GOT2 WDR74 RHOB PRKDC MCM4 RAD50 HRH3 HHIPL1 CCDC85C PSMD3 TRDMT1 SLC25A10 HECTD1 FANCL H4C15 H4C14 PTP4A2
MTHFD1 PUM2 FEM1C IGFBP4 UBE2Q1 NDUFAF5 FRA10AC1 ESF1 DHDDS NAA20 NDUFAF1 EFCAB13 H1-4 BCL7B RYBP NPRL2 FUS CYB561D2 CERS6 SLC44A1 UNC13A RPL31 PRDX1 GTF3C3 CDKN2C
POLR2J3 POLDIP3 TSEN15 H1-2 ZNF292 TOR1AIP1 OSBPL8 NFKBIA LTV1 RAP2B PCNX4 EIF2D TM9SF1 CPPED1 RABGGTA GPCPD1 DPY19L4 LRRC37A3 RSPH3 RBM12 DDX1 CPNE1 TMEM242 MTF2 GTF3C4
DDX31 COPS7B AIP ZNFX1 ZGPAT RANBP2 CALM2 ARFRP1 CISD1 CDC16 NFKBIZ ASAP1 WTAP CEP295 ZNF280D PNN PFN2 LOC112694756 HLTF GLS2 PRMT5 RPLP1 ZBTB35 NMS MAT2A
H3-3B FAM163B VPS29 RAD9B SIRT4 EFHD1 STXBP6 UTS2R USP37 H3C3 CNOT9 ATP5F1E ANKRD36B TRPC4AP HSP90AB1 DNER ZNF628 XKR4 MPHOSPH10 MCEE APOB ACSL3 TASOR RBM18 NT5DC1
MRRF H4C11 ARFGAP3 TMEM106B MSH5 PREPL NUDT4 CAMKMT AKAP10 SNRPB2 SMARCD2 NOXA1 L3HYPDH JKAMP GOLGA8A METTL9 LUC7L3 DHRS2 WDR35 KCNS2 KCNH4 POLR1B TBC1D19 SRP19 MARCHF8
HNRNPC H3C2 ATRN TOB1 LRP2BP CSE1L ANKRD37 SRPK1 NUDT3 CCN2 CHST8 KIF27 SPG11 TBC1D13 PNPT1 OLA1 PDIA3 NDUFS3 KBTBD4 TMA16 SYNJ1 KIAA1586 EIF3B ZNF84 OPA1
HNRNPF TTI1 RPRD1B NEK3 FERMT1 TINF2 SFT2D2 NUBP1 WASHC1 TACO1 SAR1B OSTM1 MAPK8 H3-3A FAM185A EBAG9 NDUFC2-KCTD14 NDUFC2 FN1 FAM177A1 EEF1AKMT4-ECE2 EEF1AKMT4 CEP68 ALG3 NXF1
DCAF10 TRIP4 MARCHF11 KANSL3 CYP27A1 CTXN2 ACSL6 TSPAN10 SLC25A4 NPLOC4 CENPA CASC3 RPS7 PHF20 PCCB AGPS LDHA GZF1 GINS3 DUSP7 BRMS1L ZNF518A GGA2 WDR45B SLC36A4
NUP62 LAMTOR5 IL4I1 HESX1 GDI2 FOXRED2 ATF5 APPL1 HAPSTR1 ZKSCAN2 PSMC3IP PRORP PPP2R3C MAPK14 ZNF770 CKLF-CMTM1 CKLF CCNL1 H3C10 CNPY3 C14orf119 ACIN1 UBQLN1 NXT1 NDUFS7
NAPB ZNF337 SIX1 PLOD2 LRRC59 GEMIN2 EIF4A2 RPS27A GOLGA7B FMNL2 CLHC1 CLVS1 AHI1 SLC38A2 PKM ASCC3 TMEM177 SUPT3H THUMPD2 SNX5 MGME1 VARS2 SDHAF4 RPS26 PTEN
NME6 KLLN UBE2D3 PSMD7 IMPDH2 E2F3 CISD2 ATP5MC2 ARF4 SCAPER PIGF PCK2 LOC389831 KRI1 CRIPT CACYBP SLC35B3 HDDC2 DUS1L ACAD9 NOP14 GRK4 FDXR TOB2 NSUN5
TSEN54 SEH1L PAQR7 NOL7 DHRS4 CASKIN2 WDSUB1 TTPAL ERRFI1 CNTRL C5 USP30 TCFL5 TARS3 MSL2 SERPINB1 PRR3 NOMO3 NOMO2 MGAT4A GNL1 GID8 TSLIG3B DIDO1 SCG2
PRRC2B MIPOL1 LRP12 UTP18 STX18 SOD1 MBTD1 CETN3 TSPAN3 SEC23A RBBP6 RAB22A NEURL2 HMGCS1 DDIT4 CTSA ZNF219 VAMP1 STARD7 CMTM7 TIMM44 DYNLT2 GTF2H2C_2 GTF2H2 ERMARD
ANKRD40 UFL1 DRAP1 CPLX3 C11orf68 ANKRD34C ALDH7A1 PDHB FBXO34 TGFBRAP1 PRNP URGCP UBE2D4 TMEM268 SLC25A13 MRPL21 IGHMBP2 DNAJC10 SUV39H2 SDCBP NPDC1 CDKN2AIP C7orf25 ABCC6 TOMM5
TMEM121B SHLD2 RBSN MRS2 H2BC17 H2AC17 GLUD1 EIF2AK3 C17orf75 ACBD6 NABP1 CFL2 ZNF341 WFDC3 TRIM28 RBBP9 IPO4 EXOC2 DNTTIP1 CALB1 ASNSD1 ASDURF VSNL1 TMEM41A FTCDNL1
CRLS1 CPSF1 CD302 ACSF3 ABCB4 ZNF248 TM7SF3 RRN3 PKP4 PCMTD2 GOLGA4 GDAP1 COX16 TIMM21 NHERF1 RUVBL1 RABGEF1 PDK1 N4BP2 GADD45A FBXO15 ERN1 EEFSEC CD320 CALM1
PSPH PCID2 CUL4A CTNNB1 CCT6A TSLIG1 TAF4 RBBP4 CCDC88A C6orf89 AKR1A1 TKT SRSF1 SNX9 PGBD1 GORASP2 BTG3 TMX4 SNX25 RAD54L2 PYGB PSMF1 NELFCD NCOA5 COPS7A
CLCN7 CFAP97 PGCKA1 ARL5A MLH3 H3C4 CDK5RAP3 ALG1 WDFY1 TTC4 TEFM RAB4A PYURF PIGY HERC3 GPHRB EEF1A1 TUBB STX17 SLC24A1 MTIF2 MSRB2 LHX3 INTS14 FAAP20
SESN1 NEK9 NDUFA12 KMT2C GGACT DPH6 SEC62 POGK NFAT5 FNIP2 FMNL3 BAG2 TUBB3 SYN1 NCK1 MVD MCU DCBLD2 COMMD1 CCT4 ASAH1 KCNB1 H6PD FOXK2 EAPP
DLGAP4 RNF227 NUCLEOLIN LYPLAL1 ZSCAN26 UBAP2L SMG1 RTN2 PPA2 POMZP3 NDEL1 KDM8 COMMD2 LTAP1 AGK SLTM MBIP HEXD GSTK1 DDX50 CHAMP1 C10orf88 ARL2BP SMC3 RPL5
ROMO1 OTUD7B NFS1 EHHADH DUSP28 CCDC85B C1orf53 ANKMY1 ZNF627 PIK3R1 LATS1 HSPE1-MOB4 HSPE1 HSPD1 GMCL1 ENO1 CCNDBP1 ANKHD1-EIF4EBP3 ANKHD1 UXS1 RAB18 H2AX DTD1 TRA2B TMEM97
PDRG1 MEAF6 DDX56 CWC25 COX5A SPMIP6 BUD13 SPTLC2 SGTA SENP6 PSMA1 PDE3B KLHL11 IDH3B GMDS AVEN ZFP36L1 TXNDC11 TUBD1 THOC3 RPS6KB1 LARP1B EEA1 TAF3 PXK
P4HA1 SLC71A1 MAP3K2 LAP3 KAT7 KAT5 AP3S2 TUT7 SMAD5 VMA21 TRNP1 TMX3 TBCB SPAG4 S100A8 PRICKLE4 POLR2I NCOA3 FRS3 CCDC102B ALDOA UCKL1 SNTB2 SNRPD1 SMIM26
SELENOW RRBP1 RPP21 MOB4 EPHX2 CREBZF CCDC126 UBAP2 IFT56 SPHK1 RSAD1 RNPEP RIF1 PHF10 PERP LAMP1 HSPA1B H1-10 ARB2A TECR PSME3 PPP1R3C PHYHIPL IARS1 HSPA9
DNAJB1 CC2D1A BRME1 AKAP11 TNKS2 SLC38A1 SLC16A3 NCOA7 NCOA4 MTX2 MESP2 CITED2 SMPD3 SF3A2 PLEKHJ1 PAQR4 DHRS4L2 ZNF322 SLC40A1 SARAF RORA NUP107 LRPPRC GTF2H2C DMAP1
ZNF23 XPO5 SRP54 PPAT POLH PAICS NIPSNAP2 MBD4 KDM1A IFT122 ACYP2 ZNF165 PDE12 ENOSF1 CFDP1 CDKN1A ANAPC11 ALYREF AHCY ABCB6 VDAC3 RNF141 MEX3D DUS2 DDX28
ATG10 ABCF1 AARS2 XPC UBE2V2 UBE2L3 TRIM27 SGF29 PSIP1 POFUT1 PLAGL2 PCIF1 MPHOSPH6 LSM3 LMCD1 ARPP19 ANO10 ABHD5 XYLB RSL1D1 PNP H2BC8 H2AC8 GINS1 FEM1B
DNAJA2 ZFAND5 ZCCHC3 TUBB4B TRAK2 STRADB SLC25A36 PODXL2 PMS1 ORMDL1 NQO2 KANK1 DEPDC7 CCDC50 ZSWIM7 ZSCAN30 TTC19 TBCD SPCS3 RPS6 PSMD5 PHIP PELI1 PALB2 ITGAV
FGFBP3 DCTN5 CNTNAP5 C16orf46 ALDH9A1 AHR THUMPD1 SC5D PRLHR PARP1 INTS6 HBS1L G6PC3 ETV5 ERLIN1 DCP1A CRNKL1 CFAP61 CDC27 ANKAR AFG3L2 XRN2 USP10 SIAH1 SH3BGRL3
SETD6 PITRM1 SLX9 DGKE C17orf67 TTC17 TOMM20L TANK SLF2 SDC4 RPS15A RNF2 PPM1D PARL MAPKAPK3 HIF1A GSPT1 COMMD3-BMI1 COMMD3 CISH ARHGEF7 RPP40 RPL10A RBX1 RAB11FIP5
PCYOX1 ID2 HAAO GPX4 GATA4 COCH CEBPB AURKAIP1 AMZ2 STAT3 RAP1GDS1 PPM1G PLLP P3H4 NUDT15 GFPT1 FKBP10 DESI2 AP5S1 AAR2 VPS36 TXLNA TATDN3 PPAN-P2RY11 PPAN
